Organism: Homo sapiens
Source: Harmonizome dataset HMDB Metabolites of Enzymes
Set type: metabolite
Association: protein-metabolite associations by manual literature curation
Measurement: association by literature curation

Genes (34):
APOA1 APOA4 APOA5 APOB APOC3 APOE CD36 CEL CES1 CETP CPT1A CPT1B CPT2 DGAT1 DGAT2 LIPA LIPC LIPE LIPF LIPG LPL MGLL MOGAT1 MOGAT2 MOGAT3
MTTP P4HB PLB1 PNLIP PNLIPRP1 PNLIPRP2 PNPLA3 PNPLA4 SLC27A1

Gene set: TG(22:5(4Z,7Z,10Z,13Z,16Z)/18:3(9Z,12Z,15Z)/22:6(4Z,7Z,10Z,13Z,16Z,19Z))
Link: http://www.hmdb.ca/metabolites/HMDB55099
